# decreased pancreatic beta cell mass

Organism: Mus musculus
Source: Mouse Genome Informatics, Mammalian Phenotype annotations of single-gene genotypes

reduced total physical bulk or volume of a pancreatic beta cell compared to the normal state

Genes whose perturbation gives this phenotype (28):
- Hnf1a (HNF1 homeobox A): Hnf1a<tm1Mya>/Hnf1a<tm1Mya> PMID:9593777
- Uox (urate oxidase): Uox<em1Cli>/Uox<em1Cli> PMID:28729031
- Sertad1 (SERTA domain containing 1): Sertad1<tm1Srn>/Sertad1<tm1Srn> PMID:20090907
- Manf (mesencephalic astrocyte-derived neurotrophic factor): Manf<tm1a(KOMP)Wtsi>/Manf<tm1a(KOMP)Wtsi> PMID:24726366
- Tlr3 (toll-like receptor 3): Tlr3<tm1Flv>/Tlr3<tm1Flv> PMID:19357791
- Col5a3 (collagen, type V, alpha 3): Col5a3<tm1Dgr>/Col5a3<tm1Dgr> PMID:21293061
- Slc2a2 (solute carrier family 2 (facilitated glucose transporter), member 2): Slc2a2<tm1Thor>/Slc2a2<tm1Thor> PMID:9354799
- Myd88 (myeloid differentiation primary response gene 88): Myd88<tm1Aki>/Myd88<tm1Aki> PMID:19357791
- Gdf11 (growth differentiation factor 11): Gdf11<tm1Sjl>/Gdf11<tm1Sjl> PMID:15548585
- Mir375 (microRNA 375): Mir375<tm1Stf>/Mir375<tm1Stf> PMID:19289822
- Pttg1 (pituitary tumor-transforming gene 1): Pttg1<tm1Sme>/Pttg1<tm1Sme> PMID:12626748
- Sgpp2 (sphingosine-1-phosphate phosphatase 2): Sgpp2<tm1Rlp>/Sgpp2<tm1Rlp> PMID:27059959
- Ins2 (insulin II): Ins2<Akita>/Ins2<Akita> PMID:19955657
- Cacna1d (calcium channel, voltage-dependent, L type, alpha 1D subunit): Cacna1d<tm1Hssh>/Cacna1d<tm1Hssh> PMID:11581302
- Irs2 (insulin receptor substrate 2): Irs2<tm1Tka>/Irs2<tm1Tka> PMID:11078455; Irs2<tm1Mfw>/Irs2<tm1Mfw> PMID:18288891
- Kcnh6 (potassium voltage-gated channel, subfamily H (eag-related), member 6): Kcnh6<em1Jkya>/Kcnh6<em1Jkya> PMID:30590050
- Pdx1 (pancreatic and duodenal homeobox 1): Pdx1<tm1Ted>/Pdx1<+> PMID:12697734; Pdx1<tm1.1Stof>/Pdx1<tm1.1Stof> PMID:19487809; Pdx1<tm1.1Stof>/Pdx1<+> PMID:19487809
- Cd38 (CD38 antigen): Cd38<tm1Lnd>/Cd38<tm1Lnd> PMID:17003338
- Hprt1 (hypoxanthine phosphoribosyltransferase 1): Hprt1<tm1(Ins2-HBEGF)Herr>/Y PMID:20364121
- Dnajc3 (DnaJ heat shock protein family (Hsp40) member C3): Dnajc3<tm8663Wcl>/Dnajc3<tm8663Wcl> PMID:15793246
- Ildr2 (immunoglobulin-like domain containing receptor 2): Ildr2<W87*>/Ildr2<W87*> PMID:18654634
- Lep (leptin): Lep<ob>/Lep<ob> PMID:16280642
- Sox9 (SRY (sex determining region Y)-box 9): Sox9<tm1.1Gsr>/Sox9<+> PMID:18723011
- Gck (glucokinase): Gck<Gls006>/Gck<Gls006> PMID:22698525; Gck<m1Rge>/Gck<+> PMID:19952346; Gck<Gls006>/Gck<+> PMID:22698525
- Alx3 (aristaless-like homeobox 3): Alx3<tm1Hubr>/Alx3<tm1Hubr> PMID:21104068
- Prlr (prolactin receptor): Prlr<tm1Cnp>/Prlr<tm1Cnp> PMID:11897695
- Ghr (growth hormone receptor): Ghr<tm1Jjk>/Ghr<tm1Jjk> PMID:15138153
- Rps6kb1 (ribosomal protein S6 kinase B1): Rps6kb1<tm1Gtho>/Rps6kb1<tm1Gtho> PMID:11140689; Rps6kb1<tm1Gtho>/Rps6kb1<tm1Gtho> PMID:18846252

Identifier: MP:0009114
Synonyms: reduced pancreatic beta cell mass
Parent terms: is a abnormal pancreatic beta cell mass
